GO term: procentriole
Species: Bos taurus
Database: Gene Ontology annotations
Description: A cellular structure that is the site of a developing centriole, which will become a microtubule organizing center. During the canonical pathway of centriole duplication that occurs during the cell division cycle, procentrioles grow at the proximal ends of both mother and daughter centrioles. In the newly divided cells, the original mother and daughter centrioles become mother centrioles while the procentrioles become the new daughter centrioles. Procentrioles can also arise from de novo pathways that occur in multiciliated cells. In ciliated epithelial cells, numerous procentrioles arise form electron dense material referred to as fibrous granules and deuterosomes. The pathway of procentriole formation in multiciliated protists appears to be similar to that in mammalian multiciliated epithelium. In sperm of primitive land plants, multiple procentrioles are formed from a blepharoplast giving rise to multicilated sperm cells.
Identifier: GO:0120098
Parent terms: is a cellular anatomical structure; part of cytoplasm
Aspect: cellular component
Evidence codes: IEA electronic annotation

Genes annotated directly (1):
- SEH1L (SEH1 like nucleoporin): located in, IEA
